Set: Immature Transitional B cell:Blood
Species: Homo sapiens
Database: Enrichr library CellMarker Augmented 2021
Set type: marker genes of a cell type
Resource: http://biocc.hrbmu.edu.cn/CellMarker/

Genes (102):
- ADGRG5 (adhesion G protein-coupled receptor G5)
- ALOX5 (arachidonate 5-lipoxygenase)
- ARHGAP30 (Rho GTPase activating protein 30)
- BLNK (B cell linker)
- BTK (Bruton tyrosine kinase)
- CD180 (CD180 molecule)
- CD19 (CD19 molecule)
- CD1C (CD1c molecule)
- CD24 (CD24 molecule)
- CD38 (CD38 molecule)
- CD48 (CD48 molecule)
- CD52 (CD52 molecule)
- CD53 (CD53 molecule)
- CD79A (CD79a molecule)
- CD79B (CD79b molecule)
- CD86 (CD86 molecule)
- CLEC17A (C-type lectin domain containing 17A)
- DAPP1 (dual adaptor of phosphotyrosine and 3-phosphoinositides 1)
- DENND1C (DENN domain containing 1C)
- FCER2 (Fc epsilon receptor II)
- FCRL1 (Fc receptor like 1)
- FGD2 (FYVE, RhoGEF and PH domain containing 2)
- GAPT (GRB2 binding adaptor protein, transmembrane)
- HCK (HCK proto-oncogene, Src family tyrosine kinase)
- HLA-DOA (major histocompatibility complex, class II, DO alpha)
- HSH2D (hematopoietic SH2 domain containing)
- IGHA1 (immunoglobulin heavy constant alpha 1)
- IGHA2 (immunoglobulin heavy constant alpha 2 (A2m marker))
- IGHD (immunoglobulin heavy constant delta)
- IGHG1 (immunoglobulin heavy constant gamma 1 (G1m marker))
- IGHG2 (immunoglobulin heavy constant gamma 2 (G2m marker))
- IGHG3 (immunoglobulin heavy constant gamma 3 (G3m marker))
- IGHM (immunoglobulin heavy constant mu)
- IGHV1-18 (immunoglobulin heavy variable 1-18)
- IGHV1-69-2 (immunoglobulin heavy variable 1-69-2)
- IGHV2-70 (immunoglobulin heavy variable 2-70)
- IGHV3-11 (immunoglobulin heavy variable 3-11)
- IGHV3-15 (immunoglobulin heavy variable 3-15)
- IGHV3-21 (immunoglobulin heavy variable 3-21)
- IGHV3-23 (immunoglobulin heavy variable 3-23)
- IGHV3-30 (immunoglobulin heavy variable 3-30)
- IGHV3-33 (immunoglobulin heavy variable 3-33)
- IGHV3-7 (immunoglobulin heavy variable 3-7)
- IGHV3-74 (immunoglobulin heavy variable 3-74)
- IGHV4-34 (immunoglobulin heavy variable 4-34)
- IGHV4-59 (immunoglobulin heavy variable 4-59)
- IGHV5-51 (immunoglobulin heavy variable 5-51)
- IGHV5-78 (immunoglobulin heavy variable 5-78 (pseudogene))
- IGKC (immunoglobulin kappa constant)
- IGKV1-5 (immunoglobulin kappa variable 1-5)
- IGKV1D-39 (immunoglobulin kappa variable 1D-39)
- IGKV2-30 (immunoglobulin kappa variable 2-30)
- IGKV3-11 (immunoglobulin kappa variable 3-11)
- IGKV3-15 (immunoglobulin kappa variable 3-15)
- IGKV3-20 (immunoglobulin kappa variable 3-20)
- IGKV4-1 (immunoglobulin kappa variable 4-1)
- IGLC1 (immunoglobulin lambda constant 1)
- IGLC2 (immunoglobulin lambda constant 2)
- IGLC3 (immunoglobulin lambda constant 3 (Kern-Oz+ marker))
- IGLL5 (immunoglobulin lambda like polypeptide 5)
- IGLV1-40 (immunoglobulin lambda variable 1-40)
- IGLV1-44 (immunoglobulin lambda variable 1-44)
- IGLV1-47 (immunoglobulin lambda variable 1-47)
- IGLV2-11 (immunoglobulin lambda variable 2-11)
- IGLV2-14 (immunoglobulin lambda variable 2-14)
- IGLV2-23 (immunoglobulin lambda variable 2-23)
- IGLV2-8 (immunoglobulin lambda variable 2-8)
- IGLV3-1 (immunoglobulin lambda variable 3-1)
- IGLV3-19 (immunoglobulin lambda variable 3-19)
- IGLV3-21 (immunoglobulin lambda variable 3-21)
- IGLV3-25 (immunoglobulin lambda variable 3-25)
- IGLV4-69 (immunoglobulin lambda variable 4-69)
- IGLV6-57 (immunoglobulin lambda variable 6-57)
- IKZF1 (IKAROS family zinc finger 1)
- IL2RG (interleukin 2 receptor subunit gamma)
- IRF8 (interferon regulatory factor 8)
- ITGAL (integrin subunit alpha L)
- JCHAIN (joining chain of multimeric IgA and IgM)
- LY86 (lymphocyte antigen 86)
- MPEG1 (macrophage expressed 1)
- MS4A1 (membrane spanning 4-domains A1)
- MZB1 (marginal zone B and B1 cell specific protein)
- NAPSB (napsin B aspartic peptidase (pseudogene))
- NCF1 (neutrophil cytosolic factor 1)
- NCF1B (neutrophil cytosolic factor 1B (pseudogene))
- NCF1C (neutrophil cytosolic factor 1C (pseudogene))
- NCF4 (neutrophil cytosolic factor 4)
- PAX5 (paired box 5)
- PNOC (prepronociceptin)
- POU2AF1 (POU class 2 homeobox associating factor 1)
- PTPN6 (protein tyrosine phosphatase non-receptor type 6)
- SASH3 (SAM and SH3 domain containing 3)
- SIT1 (signaling threshold regulating transmembrane adaptor 1)
- SPI1 (Spi-1 proto-oncogene)
- SPIB (Spi-B transcription factor)
- STAP1 (signal transducing adaptor family member 1)
- SYK (spleen associated tyrosine kinase)
- TCL1A (TCL1 family AKT coactivator A)
- TLR10 (toll like receptor 10)
- VAV1 (vav guanine nucleotide exchange factor 1)
- VNN2 (vanin 2)
- WDFY4 (WDFY family member 4)
